Organism: Homo sapiens
Source: Enrichr library lncHUB lncRNA Co-Expression
Set type: genes whose expression correlates most with the named gene across public RNA-seq samples
Resource: https://amp.pharm.mssm.edu/lnchub/

Genes (100):
MAGEC2 CREG2 POM121L2 ZNF622 CSAG2 PASD1 KIF3C CYB5R5 MTRR PRKD3 CSDE1 CSAG3 PMS2 MIEF1 FAM133A CEP72 SIKE1 ARHGEF11 C5orf22 LYST MAGEA12 SLC17A7 SRGAP2 INTS1 PLXNA1
STXBP1 ATP1A1 TTF2 MAGEA3 EMC1 MAGEB16 TTLL4 CHML WDR3 DIRAS1 ERC2 SNAP25 YWHAG SLC12A5 COA7 CSMD1 MEGF10 MAGEA6 ZFR CTAG2 RNF216 MAGEA10 PHF24 FOXD3 RAB6B
AP5Z1 USP42 TRIP13 ZFYVE16 C1orf216 SGK1 IGFBP2 UGT2A2 ICE1 CHN1 SAGE1 UGT2A1 MAGEA2B ST3GAL6 PRDM13 CSAG1 CCT5 TUBA3C DCAF8L2 CDK5R1 PGM2L1 IGSF3 PCDHB6 WIF1 INPP5F
MAGEA2 OR8G5 SNCA OR8A1 MYO10 BRD9 CTAG1A IGSF11 SULT4A1 PNLDC1 DPEP3 DROSHA SEPTIN7 CTXND1 CAMK2A FBXL18 CT55 KIF17 MAGEA4 PAGE5 MYO5A SCN8A FASTKD3 CTAG1B ZNF648

Set: LINC02196
